GOBP_DETERMINATION_OF_DIGESTIVE_TRACT_LEFT_RIGHT_ASYMMETRY
Homo sapiens, MSigDB 2026.2.Hs, GO biological process

determination of digestive tract left/right asymmetry

Exact source: GO:0071907

Members (7):
CCDC39 CCDC40 DNAAF1 DNAAF19 MEGF8 NPHP3 ZIC3
